Apoptosis suppressors, FerrDb: gene and evidence
Organism: Homo sapiens
Each line gives the evidence, then the gene.

GOBP: negative regulation of apoptotic process [MGMT inhibits Apoptosis; go] -> MGMT
GOBP: negative regulation of apoptotic process [ZNF304 inhibits Apoptosis; go] -> ZNF304
GOBP: negative regulation of apoptotic process [VDAC1 inhibits Apoptosis; go] -> VDAC1
GOBP: negative regulation of apoptotic process [CDH5 inhibits Apoptosis; go] -> CDH5
GOBP: negative regulation of apoptotic process [ANKLE2 inhibits Apoptosis; go] -> ANKLE2
GOBP: negative regulation of apoptotic process [GCG inhibits Apoptosis; go] -> GCG
GOBP: negative regulation of apoptotic process [PTH inhibits Apoptosis; go] -> PTH
GOBP: negative regulation of apoptotic process [CRLF1 inhibits Apoptosis; go] -> CRLF1
GOBP: negative regulation of apoptotic process [CCAR2 inhibits Apoptosis; go] -> CCAR2
GOBP: negative regulation of apoptotic process [AHI1 inhibits Apoptosis; go] -> AHI1
GOBP: negative regulation of apoptotic process [ORMDL3 inhibits Apoptosis; go] -> ORMDL3
GOBP: negative regulation of apoptotic process [MAGEA4 inhibits Apoptosis; go] -> MAGEA4
GOBP: negative regulation of apoptotic process [MAGEA3 inhibits Apoptosis; go] -> MAGEA3
GOBP: negative regulation of apoptotic process [NR4A2 inhibits Apoptosis; go] -> NR4A2
GOBP: negative regulation of apoptotic process [HDAC2 inhibits Apoptosis; go] -> HDAC2
GOBP: negative regulation of apoptotic process [PARK7 inhibits Apoptosis; go] -> PARK7
GOBP: negative regulation of apoptotic process [HSPA9 inhibits Apoptosis; go] -> HSPA9
GOBP: negative regulation of apoptotic process [MICAL1 inhibits Apoptosis; go] -> MICAL1
GOBP: negative regulation of apoptotic process [ITGAV inhibits Apoptosis; go] -> ITGAV
GOBP: negative regulation of apoptotic process [NPM1 inhibits Apoptosis; go] -> NPM1
GOBP: negative regulation of apoptotic process [GPI inhibits Apoptosis; go] -> GPI
GOBP: negative regulation of apoptotic process [ENO1 inhibits Apoptosis; go] -> ENO1
GOBP: negative regulation of apoptotic process [CEACAM5 inhibits Apoptosis; go] -> CEACAM5
GOBP: negative regulation of apoptotic process [PKHD1 inhibits Apoptosis; go] -> PKHD1
GOBP: negative regulation of apoptotic process [SGK3 inhibits Apoptosis; go] -> SGK3
